# CD8 T EFFECTORDN MEMORYIM NAIVEUP

Organism: Homo sapiens
Source: SignatureDB (Staudt laboratory)

Genes (31):
- ARL4C
- CCR7
- CEP68
- CTSC
- DLL1
- EPN2
- FAM153B
- FKBP5
- GCA
- GCH1
- GNPDA1
- GPR18
- GUK1
- HABP4
- ITPKB
- JAM3
- LRRC8D
- MAST4
- MYC
- NAP1L3
- PDE3B
- PDE9A
- PECAM1
- POLH
- POU2F2
- SELL
- SNN
- SOCS3
- TMEM63A
- ZNF204P
- ZNF223
